microRNA set: core promoter sequence-specific DNA binding
Species: Mus musculus
Database: miEAA, miRPathDB GO Molecular function mature

microRNAs (12):
- mmu-miR-135a-5p
- mmu-miR-135b-5p
- mmu-miR-23a-3p
- mmu-miR-23b-3p
- mmu-miR-34a-5p
- mmu-miR-34c-5p
- mmu-miR-449a-5p
- mmu-miR-449b
- mmu-miR-449c-5p
- mmu-miR-511-5p
- mmu-miR-532-5p
- mmu-miR-582-5p
